RO0319371-000
Homo sapiens, Probes & Drugs

Targets (10):
- PRKCA (protein kinase C alpha): biochemical pActivity 7.78
- PRKCB (protein kinase C beta): biochemical pActivity 7.78
- RPS6KB1 (ribosomal protein S6 kinase B1): inhibitor; biochemical pActivity 6.51
- GSK3A (glycogen synthase kinase 3 alpha): inhibitor; biochemical pActivity 6.22
- SLK (STE20 like kinase): inhibitor; biochemical pActivity 5.67
- PRKCG (protein kinase C gamma): biochemical pActivity 7.78
- GSK3B (glycogen synthase kinase 3 beta): inhibitor; biochemical pActivity 6.3
- PRKACA (protein kinase cAMP-activated catalytic subunit alpha): biochemical pActivity 5.59
- PRKCD (protein kinase C delta): inhibitor; biochemical pActivity 7.5
- RPS6KA6 (ribosomal protein S6 kinase A6): inhibitor; biochemical pActivity 6.47
